Organism: Drosophila melanogaster
Source: FlyEnrichr library GO Biological Process GeneRIF Predicted zscore
Set type: genes predicted for the term from their co-expression with genes already linked to it

Genes (27):
vimar, spi, zfh1, pnt, babo, kuz, kibra, Swip-1, Vang, unc-5, Cdc42, Hem, Src42A, Dark, Sec6, ppk28, aop, Ge-1, Kdm2, Pat1, Hipk, ena, CycY, scf, loco,
robo1, Dscam1

Gene set: vascular endothelial growth factor receptor signaling pathway (GO:0048010)
